# Osteogenic cell, Bone

Organism: Mus musculus
Source: CellMarker 2.0
Tissue: Bone
Condition: normal

Marker genes (1):
- Galectin-3: experiment (PMID 10643968, 29160796)

Cell Ontology: CL:0001035
Papers: Cellular and subcellular distribution of galectin-3 in the epiphyseal cartilage and bone of fetal and neonatal mice. Cellular and molecular biology (Noisy-le-Grand, France) 2000 (PMID 10643968) | Role of Galectin-3 in Bone Cell Differentiation, Bone Pathophysiology and Vascular Osteogenesis. International journal of molecular sciences 2017 (PMID 29160796)
